Organism: Mus musculus (genes given as human orthologs)
Source: Harmonizome dataset ChEA Transcription Factor Binding Site Profiles
Set type: transcription factor binding site profile
Association: gene-transcription factor binding site profile associations from low-throughput or high-throughput transcription factor functional studies
Measurement: association by data aggregation

Genes (1912):
A4GALT, AAK1, AARS1, AASDHPPT, ABCA8, ABCB6, ABCC4, ABCF2, ABCG4, ABHD1, ABHD10, ABHD4, ABL1, ABLIM2, ACAD8, ACADSB, ACER2, ACKR3, ACOT7, ACOT8, ACP2, ACP5, ACTG1, ACTL7A, ACTN4,
ACTR1A, ACTR2, ACTR3, ACY1, ADAM17, ADAM23, ADAMTS17, ADAMTS19, ADAMTSL4, ADARB1, ADD1, ADGRB2, ADGRG1, ADGRV1, ADHFE1, ADIPOR1, ADM, ADNP, ADPRHL1, AFAP1L1, AFG1L, AFG3L2, AGPS, AHCTF1, AHDC1,
AHNAK, AIFM2, AIG1, ALDOA, ALOX12, ALX4, AMER3, AMN, AMOTL2, AMT, ANAPC10, ANAPC11, ANGPTL2, ANKH, ANKLE2, ANKRD11, ANKRD13A, ANKRD27, ANKRD33B, ANKRD34A, ANKRD9, ANKS3, ANLN, ANO6, ANXA8,
AP1G1, AP1G2, AP1S1, AP2A2, AP3B1, AP5B1, APBA2, APEX1, APH1B, APLNR, APOA1, APOO, AQP3, ARAP1, ARF6, ARFGAP2, ARFGAP3, ARHGAP12, ARHGAP17, ARHGAP29, ARHGAP45, ARHGAP9, ARHGEF10, ARHGEF12, ARHGEF19,
ARHGEF39, ARHGEF9, ARID1A, ARID3A, ARID3C, ARID4A, ARIH1, ARL15, ARL4A, ARL4D, ARL5B, ARL6, ARMC10, ARMCX1, ARMH1, ARPC1A, ARPC2, ARPC4, ARRDC1, ARRDC5, ARV1, ARVCF, AS3MT, ASAP3, ASPSCR1,
ASRGL1, ATE1, ATF1, ATF3, ATG16L1, ATG4B, ATOSB, ATOX1, ATP10D, ATP12A, ATP1A1, ATP1B1, ATP5F1C, ATP5MJ, ATP5PF, ATP6V0A1, ATP6V0B, ATP6V0D1, ATP6V0D2, ATP6V1A, ATRAID, ATXN2L, AVPR1A, AZIN1, B3GALT5,
B3GNT8, B4GALNT4, B4GALT1, B4GALT4, B4GALT5, B4GALT7, BABAM2, BAG3, BAG6, BAIAP2L1, BAMBI, BAZ2A, BCAM, BCAR1, BCAT1, BCAT2, BCL6B, BCL9L, BCLAF3, BCR, BEND5, BICD1, BIN1, BIN3, BMP2K,
BMPER, BMPR2, BOLA1, BOLA3, BOP1, BRAT1, BRD4, BRDT, BRI3BP, BRME1, BRPF1, BRWD1, BSCL2, BSPRY, BTAF1, BTF3, BTG1, BTG3, C16orf54, C16orf90, C1QL3, C20orf96, C21orf91, C2CD4C, C2orf76,
C3orf62, C5orf22, C5orf34, C6orf89, C8orf48, CA14, CA3, CABIN1, CABYR, CACNA1G, CACNA1H, CACTIN, CADPS, CALCOCO1, CALHM5, CALM1, CAMK1, CAMK1D, CAMK2G, CAMKMT, CAND2, CANT1, CANX, CAPN1, CAPN5,
CAPRIN2, CARS1, CASP8AP2, CASS4, CAST, CASTOR1, CASTOR3P, CASZ1, CBR3, CBX8, CC2D1A, CC2D1B, CCAR1, CCDC117, CCDC14, CCDC15, CCDC160, CCDC3, CCDC40, CCDC68, CCDC71, CCDC87, CCHCR1, CCN2, CCNA1,
CCNA2, CCNC, CCND1, CCND3, CCNE2, CCNF, CCNG1, CCNL1, CCNL2, CCNT2, CCSAP, CCSER2, CCT4, CD151, CD164, CD244, CD80, CDC16, CDC20, CDC23, CDC42EP1, CDC42EP4, CDC42EP5, CDC42SE2, CDCA4,
CDCA7, CDHR1, CDK12, CDK18, CDK19, CDK2, CDK2AP2, CDKL3, CDKN1A, CDKN1B, CDKN2AIP, CDKN2B, CDKN2C, CDKN2D, CDNF, CDPF1, CDR2L, CDRT4, CDS1, CDS2, CEBPG, CELSR1, CELSR2, CELSR3, CENPK,
CENPU, CEP128, CEP41, CEP55, CEP57, CEP95, CEPT1, CERKL, CERS5, CETN2, CFAP119, CFAP210, CFAP298, CFAP299, CFAP52, CFL1, CGAS, CHD9, CHIC2, CHP2, CHPF, CHPT1, CHRND, CHTF8, CIAO2A,
CIMAP2, CINP, CISH, CITED2, CKLF, CLCN2, CLDN3, CLDN5, CLDN9, CLDND1, CLEC2D, CLIC3, CLK4, CLMB, CLN8, CLNS1A, CLOCK, CLTA, CLYBL, CMC1, CMKLR2, CMTM7, CNGA4, CNIH4, CNNM1,
CNNM2, CNOT10, COBL, COBLL1, COG4, COL2A1, COMMD2, COPB1, COPE, COPS4, COPS7A, COPS8, COQ10B, CORO1A, CORO2B, COX14, COX5B, CPAP, CPEB1, CPT1A, CPT1B, CRABP1, CRAT, CRCP, CREB3,
CRIPTO, CRISPLD1, CRKL, CROT, CRYAA, CRYBA2, CSNK1A1, CSRP2, CST3, CSTF2, CSTF3, CTBP1, CTC1, CTDSPL2, CTNNA1, CTNNAL1, CTNNB1, CTSD, CUEDC1, CUL4A, CUTA, CXADR, CXXC5, CYB5B, CYBA,
CYP1B1, CYP24A1, CYP26A1, CYP2S1, CYP39A1, CYP4F3, CYTH1, DAAM1, DAB1, DAB2, DAB2IP, DACT3, DAD1, DAG1, DAP3, DBR1, DCAF12, DCP1A, DCTN4, DCUN1D3, DCUN1D4, DDAH1, DDB2, DDIT4L, DDX42,
DDX49, DDX5, DEAF1, DEGS2, DENND1A, DEPDC1B, DEPDC7, DERL2, DERL3, DEUP1, DGAT2, DGUOK, DHCR7, DIAPH3, DICER1, DIMT1, DIPK1B, DISP3, DIXDC1, DLGAP4, DLL1, DMAC1, DNA2, DNAAF10, DNAAF5,
DNAAF6, DNAH14, DNAI1, DNAI3, DNAI4, DNAI7, DNAJA1, DNAJA3, DNAJB11, DNAJB13, DNAJB6, DNAJB8, DNAJC1, DNAJC10, DNAJC16, DNAJC22, DNAJC5, DNM1L, DNPEP, DNTTIP2, DOC2B, DOCK1, DOCK8, DOK5, DPCD,
DPF1, DPH3, DPH6, DPM1, DPYSL2, DRAP1, DRAXIN, DSTN, DSTYK, DTX2, DUSP10, DUSP18, DUSP6, DUT, DVL3, DYNLRB2, DYNLT2B, DYNLT4, E2F1, E2F6, E2F7, EBAG9, ECI1, ECT2, EDF1,
EEF1AKMT1, EEF1D, EEF2, EEF2KMT, EFCAB14, EFHD2, EGR4, EIF2A, EIF4E1B, EIF5A, ELF3, ELFN2, ELL3, ELMO3, ELMOD2, ELOC, ELOVL7, EMB, EMC10, EMD, EMID1, EML4, ENDOD1, ENO1, ENOPH1,
ENTPD5, ENTREP3, ENY2, EOGT, EP400, EPHB3, EPHX3, EPM2AIP1, EPRS1, EPS15, ERBIN, ERCC8, ERI2, ESYT2, ESYT3, ETFDH, ETNK2, EXOC2, EXOG, EXT1, FA2H, FABP3, FAF1, FAM110C, FAM117B,
FAM13B, FAM149B1, FAM162A, FAM168A, FAM219B, FAM221B, FAM229B, FAM234A, FAM53A, FANCA, FANK1, FAT1, FBLN1, FBXL13, FBXL14, FBXL15, FBXL3, FBXL4, FBXL5, FBXO15, FBXO27, FBXO36, FBXO6, FCF1, FCGR2B,
FCGRT, FCHO2, FECH, FERRY3, FETUB, FGF17, FGF19, FGG, FIGNL1, FKBP1B, FKBP3, FKBP4, FKRP, FLVCR1, FMNL3, FMR1, FNDC3A, FOXJ3, FOXP2, FOXP4, FTSJ3, FUBP1, FUT4, FUT8, FUT9,
FXN, FXYD4, FXYD5, FYRD1, FYTTD1, FZD6, GAA, GABARAPL1, GABPB1, GABRP, GAD2, GADD45A, GADD45G, GAL3ST4, GALK2, GALNT13, GALNT14, GALNT18, GAMT, GAS1, GAS2L1, GATAD2A, GBA1, GCA, GCNT2,
GDPD5, GET4, GFPT1, GFRA3, GFRA4, GFUS, GGA1, GGNBP1, GGTA1P, GHDC, GINS2, GJA1, GJB3, GJC1, GLI2, GLRX3, GLS, GLUD1, GMCL1, GMFG, GNAI2, GNB1L, GNB2, GNPDA1, GOLGA1,
GOLM2, GPATCH1, GPATCH11, GPBP1, GPC6, GPHN, GPN2, GPR107, GPR12, GPR137, GPR146, GPRC5A, GPT2, GPX1, GRB14, GRIA4, GRN, GSC, GSTM2, GSTZ1, GTF2A1, GTF2I, GTF3C3, GTF3C5, GTPBP8,
GTSE1, GUCA2A, GUF1, GUK1, GULP1, GXYLT1, GZF1, H1-10, H2AC11, H2BC13, H2BC7, H3C4, H4C14, H6PD, HAAO, HABP4, HACD4, HADHA, HAGH, HAGHL, HAND1, HARBI1, HARS1, HAS3, HAUS8,
HCCS, HCK, HDAC3, HDAC6, HDGF, HEATR5B, HECTD3, HECW2, HERPUD2, HES3, HES6, HEXB, HHEX, HIBCH, HIF1A, HIF3A, HIGD1A, HILPDA, HINT3, HIP1, HIRA, HIVEP1, HIVEP2, HLTF, HMGA1,
HMGB2, HMGN5, HMGXB4, HNRNPLL, HOOK2, HOOK3, HOXC12, HOXD1, HOXD9, HPDL, HPS1, HPS6, HS2ST1, HS6ST1, HSD17B11, HSF1, HSH2D, HSP90B1, HSPA14, HSPA1L, HSPA5, HSPA8, HSPB1, HSPB8, HSPBAP1,
HSPD1, HSPE1, HTR1B, HTR2C, HTRA1, HTRA4, IAH1, ICA1, ICA1L, ICMT, ID3, IDH3A, IDNK, IDUA, IFITM3, IFNAR1, IFT22, IFT27, IGFALS, IGFBP2, IGFBP5, IGSF5, IGSF9, IL10RA, IL17RB,
IL17RC, IL17RD, IL34, ILK, IMPA2, IMPDH2, INAVA, ING3, INPP5J, INSL3, INSM2, INTS10, INTS11, INTS3, INTS6, INVS, IPMK, IRAK1BP1, IRF1, IRF9, IRX1, ISOC1, ITFG1, ITGA11, ITGA5,
ITGAV, ITGB5, ITM2B, ITPKA, IVD, IVNS1ABP, IWS1, JAK3, JKAMP, JPT2, KANK1, KANK2, KANSL3, KAT8, KATNB1, KCNAB2, KCNB1, KCNC2, KCNC4, KCNIP3, KCNJ4, KCNJ8, KCNK4, KCNMA1, KCNT2,
KCTD12, KCTD19, KCTD21, KCTD4, KCTD9, KDM5C, KDM6B, KHDRBS3, KICS2, KIF18B, KIF1B, KIF21A, KIF26B, KIF3C, KIF5C, KIFC2, KIN, KIR3DL2, KIRREL2, KIT, KLF13, KLF8, KLHL2, KLHL25, KLHL34,
KLHL4, KLK9, KMT2B, KMT5C, KPNB1, KRABD3, KRCC1, KRT222, KRT23, KRTAP5-5, L3HYPDH, LACTB2, LAMA5, LAPTM5, LARGE1, LARP4B, LARS2, LBR, LCK, LCLAT1, LDHAL6B, LDLR, LDLRAD3, LEMD3, LENG8,
LEO1, LEPROT, LGR6, LGTN, LHB, LIF, LIMK1, LIMS1, LIN9, LIPH, LITAF, LLGL1, LMBR1L, LNPEP, LNPK, LNX2, LOC100129924, LOC100652824, LOC101928991, LOC646862, LONRF1, LOXL2, LPCAT3, LRCH1, LRFN2,
LRP12, LRP2, LRRC42, LRRC45, LRRC61, LRRC8A, LRRC8B, LRRC8D, LRRFIP1, LRRN4, LRRN4CL, LSM11, LSM2, LTAP1, LTC4S, LY6G6E, LY75, LY96, LYN, LYRM1, MACO1, MAD2L1, MAD2L1BP, MAEL, MAF1,
MAFG, MAFK, MAML1, MAN1B1, MANEAL, MAP1LC3B, MAP2K2, MAP2K3, MAP2K7, MAP3K1, MAP3K10, MAP3K12, MAP3K5, MAP3K9, MAP4K2, MAP7, MAP7D1, MAPK14, MAPK4, MAPK6, MAPK9, MAPKAPK5, MAPRE3, MARK3, MARK4,
MAT2B, MAVS, MBD3, MBD4, MCAM, MCF2, MCM3AP, MCM4, MCOLN1, MDM2, ME2, MED12, MED19, MED21, MED23, MED27, MESD, METTL17, METTL21A, METTL26, MFSD1, MFSD11, MGAT2, MGST3, MIB2,
MICAL2, MID1, MID1IP1, MIEF2, MIF, MINAR1, MIP, MIPEP, MKKS, MKRN1, MLH1, MLPH, MMAA, MMD2, MME, MMGT1, MMP11, MMS19, MND1, MNMIP1, MNT, MOB1B, MOBP, MON1A, MON1B,
MON2, MORC3, MOV10, MPC1, MPG, MPHOSPH8, MPLKIP, MPND, MPV17L, MRM2, MRPL17, MRPL18, MRPS16, MRPS24, MRPS31, MRPS35, MRTO4, MSH5, MSH6, MSLN, MTCH2, MTHFD1, MTIF2, MTMR12, MTMR14,
MTRFR, MTVR2, MUM1, MXD3, MXD4, MYB, MYBBP1A, MYH9, MYL12A, MYO1C, MYO1E, MYO5A, MYO9B, N4BP2, N4BP3, NAA50, NAAA, NACC1, NAP1L5, NAPSA, NARF, NAV1, NCKAP5L, NDRG1, NDUFAF3,
NDUFS7, NECTIN2, NEDD4L, NEFL, NEIL2, NEK8, NEURL1B, NF2, NFKBIZ, NFX1, NGRN, NHERF1, NIBAN1, NIBAN2, NIP7, NIPSNAP2, NKAIN4, NKD2, NKTR, NKX3-1, NLRP10, NLRP14, NME3, NMRAL1, NMT2,
NOD2, NOP58, NOSIP, NOTCH1, NPAS1, NPFFR2, NPHP4, NPR2, NQO2, NR1D2, NRARP, NRBF2, NRROS, NRTN, NSD2, NSDHL, NSG2, NSRP1, NSUN6, NSUN7, NT5DC1, NTF3, NTMT1, NTN3, NUB1,
NUBP1, NUBP2, NUCB2, NUDCD1, NUDCD3, NUDT16, NUDT2, NUDT6, NUF2, NUFIP1, NUP107, NUP210, NUP214, NUP50, NUP54, NUTF2, NWD1, NXF1, NXNL1, NXPH1, OAF, OASL, ODF2, ODR4, OGA,
OLIG2, OMA1, ONECUT3, OPLAH, ORAI1, ORAI3, ORC5, OSBPL1A, OSTF1, OTOS, OTUD4, OXGR1, OXR1, PABPC1, PABPC4, PAK4, PAK5, PALM2AKAP2, PALM3, PALS2, PAM16, PANK1, PANX1, PAQR6, PARD6B,
PARN, PARP12, PARS2, PAX9, PAXIP1, PBX4, PCCB, PCDH1, PCDHGA6, PCDHGA9, PCF11, PCID2, PCIF1, PCMTD1, PCOLCE, PDCD10, PDCD2, PDCL3, PDE5A, PDE8A, PDGFC, PDHB, PDHX, PDIA4, PDIK1L,
PDK1, PDK3, PDLIM5, PDSS1, PDXK, PDZD11, PDZK1IP1, PEG3, PELI1, PES1, PEX11B, PGM3, PGRMC1, PHACTR4, PHETA1, PHF1, PHF6, PHF8, PHKB, PHOSPHO2, PIGL, PIGX, PIH1D2, PIK3R3, PIP4K2C,
PIP4P2, PIP5K1B, PITX2, PKD2, PKDREJ, PLA2G2C, PLCB1, PLCXD1, PLEKHA2, PLEKHA3, PLEKHF2, PLEKHG3, PLEKHG5, PLEKHM3, PLIN2, PLPPR1, PLS1, PLXNA1, PM20D1, PMAIP1, PMPCA, PNO1, PNPLA2, POC5, POFUT3,
POLI, POLR1B, POLR1C, POLR1D, POLR1F, POLR1H, POLR2E, POLR2H, POLR2I, POLR3D, POLR3GL, POMK, PON1, PON3, POP7, POPDC1, POU4F1, POU4F3, POU5F1, PPA1, PPARD, PPFIA3, PPFIBP1, PPFIBP2, PPHLN1,
PPM1D, PPM1H, PPM1K, PPP1CB, PPP1CC, PPP1R13B, PPP1R14D, PPP1R3C, PPP1R7, PPP1R9B, PPP2CB, PPP2R2A, PPP2R5C, PPP4R3B, PPP6R1, PPP6R3, PPWD1, PRAF2, PRAG1, PREPL, PRKAB1, PRKCB, PRKCH, PRKG1, PRKG2,
PRKRIP1, PRMT2, PROS1, PRPF3, PRPF6, PRPS1, PRR14, PRR15L, PRR3, PRRC1, PRRG2, PRRT3, PRSS27, PRTG, PRXL2A, PSAP, PSD, PSMB2, PSMB6, PSMD12, PSMD8, PSME2, PSME3IP1, PSME4, PTDSS1,
PTDSS2, PTGER3, PTMA, PTMS, PTP4A1, PTPN20, PTPN23, PTPN4, PTTG1, PWWP2B, PXK, PYCR2, PYGO2, PYM1, QARS, QRICH1, RAB11FIP4, RAB15, RAB17, RAB1A, RAB21, RAB25, RAB39A, RAB3A, RAB40B,
RAB44, RAB4A, RAB5A, RAB5C, RAB6A, RABEP2, RABL3, RACGAP1, RACK1, RAD51AP1, RAD52, RALB, RALBP1, RALY, RAMP3, RAN, RANBP3L, RAP1GDS1, RAP2A, RAPGEF3, RASA2, RASAL2, RASD1, RASGEF1B, RASGRP3,
RASSF7, RB1CC1, RBBP7, RBBP8, RBM14, RBM18, RBM24, RBM26, RBM4, RBM6, RBMX, RBMXL2, RBPJL, RBPMS, RBPMS2, RCL1, RCN1, RCOR3, RDM1, RECQL4, REEP4, RELL1, RENBP, REV1, RFNG,
RFX7, RGS2, RGS9BP, RHBDD3, RHBDF1, RHEB, RHOBTB3, RHOC, RHPN2, RIC3, RIF1, RIMOC1, RIN1, RING1, RIOX2, RLN1, RMND5B, RNASE4, RNASEH2B, RNASEK, RNF10, RNF11, RNF121, RNF125, RNF13,
RNF144A, RNF167, RNF181, RNF185, RNF224, RNF31, RNF40, RNF5, RNFT2, RNH1, RNPS1, ROGDI, RPH3A, RPL10A, RPL15, RPL22, RPL35, RPL36AL, RPL7A, RPLP2, RPS11, RPS12, RPS15A, RPS16, RPS19,
RPS27, RPS6KA1, RPTN, RPTOR, RRM1, RRM2, RRM2B, RRN3, RRP15, RSPRY1, RTL6, RTN1, RWDD1, RYBP, RYR2, S1PR2, SACK1G, SALL3, SAMD10, SAMD14, SAMD4B, SAP30L, SARS2, SART1, SBK1,
SBNO2, SCAMP1, SCAMP3, SCARB1, SCCPDH, SCHIP1, SCNN1A, SCYL3, SDC4, SEC11A, SEC14L1, SEC16A, SEC24B, SECISBP2L, SELENOH, SEMA4B, SEMA5A, SEMA5B, SEMA6C, SEPHS2, SERPINB1, SERPINE1, SERTAD3, SESN1, SESN2,
SETDB2, SFN, SFR1, SFRP2, SFXN4, SGCB, SGCD, SGO2, SGPP1, SGSM3, SGTA, SGTB, SH3BGRL3, SH3BP5L, SH3PXD2A, SHC1, SHC4, SHCBP1L, SHE, SHISA2, SHKBP1, SHLD2, SHROOM2, SIL1, SIPA1,
SIPA1L2, SIRT3, SIX1, SIX4, SKIC8, SKIL, SLC12A4, SLC12A9, SLC15A1, SLC16A13, SLC16A9, SLC18A1, SLC19A1, SLC1A5, SLC20A1, SLC25A10, SLC25A24, SLC25A27, SLC25A28, SLC25A30, SLC25A33, SLC25A36, SLC25A39, SLC25A4, SLC25A5,
SLC26A11, SLC26A6, SLC27A1, SLC2A6, SLC30A10, SLC35A2, SLC35C1, SLC35F3, SLC35H1, SLC38A9, SLC39A11, SLC39A4, SLC43A2, SLC43A3, SLC49A3, SLC49A4, SLC4A4, SLC4A7, SLC4A9, SLC5A5, SLC5A6, SLC66A1, SLC6A3, SLCO4A1, SLCO4C1,
SLF2, SLIRP, SLMAP, SLX4IP, SMAD7, SMARCA4, SMC6, SMG5, SMPD1, SMPD4, SMPDL3B, SMTNL1, SMTNL2, SNAP47, SNAPC3, SNCB, SNED1, SNN, SNRPA, SNRPB, SNTB2, SNX1, SNX11, SNX14, SNX15,
SNX17, SNX21, SNX31, SOCS1, SOCS2, SOCS3, SOCS5, SON, SORBS1, SORBS3, SOS1, SOWAHB, SOX12, SP4, SPA17, SPAG6, SPAG7, SPAG8, SPATA2L, SPATA3, SPATS1, SPECC1, SPEF1, SPEF2, SPG7,
SPIN1, SPIN4, SPINDOC, SPINT1, SPN, SPPL3, SPRED2, SPRY2, SPSB3, SPTAN1, SPTB, SRD5A3, SRRM1, SRSF2, SRSF6, SRXN1, SS18, SS18L1, SSH1, SSTR2, ST13, ST14, ST6GAL2, STAM, STARD4,
STARD6, STAT2, STIL, STIM1, STIP1, STK10, STK35, STK38L, STRA13, STRA8, STRADA, STT3B, STX12, STX1A, STX8, STXBP4, SUDS3, SUSD4, SYF2, SYN3, SYNDIG1L, SYPL1, SYT1, SYT2, SYT7,
SYTL2, TADA2A, TADA3, TAF15, TAF3, TAF5L, TAF9, TAGLN3, TALDO1, TAP1, TARDBP, TBC1D10A, TBC1D23, TBC1D7, TBC1D9B, TBX15, TBX20, TCEA1, TCEANC, TDP1, TDRD3, TEAD3, TECPR1, TECR, TEF,
TEX10, TEX2, TEX22, TEX261, TFCP2L1, TFE3, TFF2, THOP1, THUMPD1, THYN1, TIAL1, TICAM2, TIGD3, TIMM10B, TIMM50, TMA7, TMBIM1, TMC6, TMED10, TMED9, TMEM102, TMEM106A, TMEM117, TMEM119, TMEM120A,
TMEM125, TMEM138, TMEM141, TMEM151A, TMEM154, TMEM161B, TMEM171, TMEM176B, TMEM203, TMEM229A, TMEM229B, TMEM243, TMEM256, TMEM38B, TMEM40, TMEM41B, TMEM43, TMEM47, TMEM50A, TMEM50B, TMEM80, TMEM87A, TMIE, TMPO, TMTC3,
TMUB1, TNFRSF19, TNIP1, TNNT1, TNRC18, TNRC6A, TOB2, TOLLIP, TOMM7, TOP1, TOP3B, TOPORS, TOR1A, TOX3, TPMT, TPT1, TRAP1, TRAPPC10, TRAPPC8, TRAPPC9, TRIM13, TRIM26, TRIM3, TRIM32, TRIM41,
TRIM59, TRIP12, TRIP13, TRMT10B, TRPC1, TRPM4, TSN, TSNAXIP1, TSPAN13, TSPAN14, TSPAN33, TSSC4, TTC12, TTC13, TTC21B, TTC34, TTC39C, TTC5, TTC7A, TTYH3, TUBA1C, TUBB4B, TUBG1, TXNDC11, TXNDC16,
TXNDC17, U2SURP, UACA, UBASH3B, UBC, UBE2D2, UBE2D3, UBE2F, UBE2L3, UBE2M, UBE2V1, UBE3B, UBL5, UBP1, UBQLN1, UBQLN4, UBR1, UBTD1, UBTF, UBXN1, UEVLD, UFL1, UGCG, UGDH, UGGT1,
UNC119, UNC50, UQCR11, UQCRH, UQCRQ, USF3, USP1, USP22, USP3, USP38, USP43, USP8, USPL1, UTP14C, UTP3, UVSSA, VAPA, VAPB, VARS1, VARS2, VDAC3, VDR, VGF, VGLL4, VPS51,
VSTM5, VSX1, VSX2, WBP1L, WBP2, WDR53, WDR75, WEE1, WFDC2, WIF1, WRNIP1, WWOX, WWTR1, XPNPEP1, XPNPEP3, XPO1, XPO6, XRCC5, YAF2, YARS2, YBX2, YEATS4, YIPF6, YPEL3, YWHAE,
YWHAG, YWHAH, YWHAQ, ZBED4, ZBTB37, ZBTB40, ZBTB7C, ZC3H12A, ZC3HAV1L, ZCCHC3, ZCCHC9, ZDHHC2, ZFAND4, ZFP28, ZFP37, ZFP42, ZFP57, ZFP64, ZFPL1, ZFPM1, ZFTRAF1, ZFYVE16, ZFYVE19, ZMYM2, ZMYND19,
ZNF175, ZNF2, ZNF213, ZNF235, ZNF24, ZNF274, ZNF280B, ZNF324, ZNF365, ZNF385A, ZNF395, ZNF408, ZNF410, ZNF438, ZNF48, ZNF516, ZNF519, ZNF536, ZNF583, ZNF592, ZNF597, ZNF608, ZNF613, ZNF644, ZNF646,
ZNF655, ZNF668, ZNF689, ZNF800, ZNFX1, ZNRF1, ZNRF3, ZPBP2, ZRSR2, ZRSR2P1, ZW10, ZXDC

Set: TCFCP2L1-18555785-MESC-mouse
Study: PMID:18555785
